Organism: Homo sapiens
Source: miEAA, MirGeneDB node locus precursor

microRNAs (1):
- hsa-mir-370

microRNA set: Boreoeutheria
